Diamond-Blackfan anemia 13
Rattus norvegicus, Alliance of Genome Resources disease annotations

A Diamond-Blackfan anemia that has material basis in heterozygous mutation in the RPS29 gene on chromosome 14q21.3.

Identifier: DOID:0111889
Synonyms: DBA13; RPS29-related condition; RPS29-related Diamond-Blackfan anemia
Parent terms: is a autosomal dominant disease; is a Diamond-Blackfan anemia
Evidence codes: IEA electronic annotation

Associated genes (4):
- Rps29-ps17 (ribosomal protein S29, pseudogene 17): implicated via orthology, IEA based on RPS29 (Hsa)
- Rps29 (ribosomal protein S29): implicated via orthology, IEA based on RPS29 (Hsa)
- Rps29-ps15 (ribosomal protein S29, pseudogene 15): implicated via orthology, IEA based on RPS29 (Hsa)
- Rps29-ps16 (ribosomal protein S29, pseudogene 16): implicated via orthology, IEA based on RPS29 (Hsa)
